Organism: Homo sapiens
Source: Enrichr library DepMap WG CRISPR Screens Broad CellLines 2019
Set type: genes whose CRISPR knockout reduces the fitness of a cancer cell line
Resource: https://depmap.org/

Genes (206):
ABCG1, ABT1, ACSL3, ADAMTS7, ADAT3, ADNP, ADPRS, AGO2, AHCYL1, ANKRD52, AP1G1, APC, API5, ARF1, ARHGEF7, ARID2, ARID3A, ARPC2, ATP5MC1, ATXN10, ATXN7L3, BBLN, BLTP2, BRD8, C19orf25,
CASC3, CCNL2, CDK12, CENPP, CEP68, CERCAM, CHD8, CHKA, CHRNG, CLPS, COQ7, CPAMD8, CR1L, CRK, CSDE1, CTAGE9, CTU1, CWC25, CYFIP1, CYP4F11, DDN, DDX39B, DET1, DHX29, DHX38,
DNM1, DNMT1, DOCK7, DOLPP1, DPH1, DPH5, DPPA3, DPPA5, ECT2L, ELMO2, ENTREP3, EPC2, EPS8L1, EXOC2, FAAP24, FCGR1BP, FDX1, FEM1A, FIS1, FMO1, FOXC2, FOXM1, GNPNAT1, GOLGA6B, GOLGA6L10,
GPHRA, GPR137C, GPR179, H2BC15, H2BC18, H2BC3, H3C11, HCRTR1, HLA-B, HSPB7, IGF1R, ILK, INO80B, IPO5, ITGB1, ITGB5, KCNA10, KIF18B, KMT5A, KNTC1, KPNA6, KRT17, KRTAP5-9, LARP1, LENG1,
LINC02875, MAP1LC3B, MAP2K7, MAST3, MCTP1, MDC1, MED31, MEX3A, MEX3B, MRPL58, MRPS2, MRPS28, MTRNR2L1, MXRA7, MYO9B, NAA30, NDUFS3, NEMF, NPIPA5, NPIPB6, NPW, NR6A1, NSUN4, NTF4, NUBPL,
OR3A3, OR4N2, OST4, OVCA2, OXLD1, PALB2, PCDHA4, PDCL, PEX1, PIK3CA, PLEKHJ1, PLEKHN1, POLG, POLR1G, PPP6R3, PRAMEF17, PRAMEF5, PRODH, PRODH2, PSMD9, PUM1, RAD1, RANBP3, RARRES2, RELA,
REST, RPL22L1, SEC23IP, SGPP1, SIRT7, SLAMF9, SLC12A8, SLC16A5, SLC39A10, SPDYC, SPECC1L, SPOCD1, SRD5A1, SRXN1, STK11, STRN4, SYPL2, TAF12, TAF13, TFAP4, TIGD1, TMEM167A, TMEM41B, TREML2, TRIM4,
TRIP4, TRIR, TROAP, TSC22D2, TTF1, TUBD1, TULP4, TWF1, UBE2Q1, USE1, USH1G, USP14, USP19, VAT1, VPS52, VPS54, WAPL, WDR48, WDR83, WDR83OS, WWTR1, XRCC1, XYLT2, YAP1, ZBTB2,
ZC3H3, ZEB2, ZFR, ZNF367, ZNF622, ZNF696

Set: MCC26
